BL5747 (FKBP4)
Homo sapiens, Harmonizome dataset NURSA Protein Complexes

Set type: protein complex
Association: protein-protein complex associations by identification of protein in complex recovered using IP-MS
Measurement: protein complex by immuno-precipitation followed by mass spectrometry

Genes (209):
ACTB, ACTC1, ACTL6A, ADNP, AKT1S1, ALDOA, ALYREF, ATF7IP, BABAM2, BEND5, BRIX1, BSN, CDC37, CHLSN, CHRAC1, CLTC, CSTA, DCD, DDB1, DDX21, DDX39A, DDX5, DDX50, DHX36, DHX9,
DKC1, DNAH5, DSG1, DSP, DYNC1I2, EBNA1BP2, EEF1A1, EEF1D, EFTUD2, EIF4A3, ELOB, ELOC, ENO1, EPRS1, EXOSC2, EXOSC4, EXOSC5, EXOSC6, EXOSC8, FBL, FKBP4, GANAB, GAPDH, GAR1, GATAD2B,
GEMIN5, H1-3, H2AC8, H2BC10, H4C16, HDAC1, HMGA1, HNRNPA1, HNRNPA3, HNRNPAB, HNRNPF, HNRNPH2, HNRNPK, HNRNPL, HNRNPR, HNRNPU, HP1BP3, HRNR, HSP90AA1, HSP90AB1, HSP90B1, HSPA1B, HSPA1L, HSPA5, HSPA8,
HSPB1, ILF2, ITSN1, JUP, KLHDC10, KPNA1, LMNA, MAGEB10, MAGED2, MATR3, MDC1, MKI67, MTA2, MTREX, MYH11, MYL6, NHP2, NIP7, NMNAT1, NOP2, NOP56, NOP58, NPM1, NUCLEOLIN, NUMA1,
NUP210L, PBRM1, PCBP1, PCBP2, PCMT1, PCNA, PGK1, PIP, PKM, POLDIP3, PPIA, PRKCSH, PRPF8, PUF60, RAB1B, RARS1, RASGRF1, RBM15, RBM39, RBMXL1, RCOR1, RFC1, RFC2, RFC3, RFC4,
RIBC2, RPL10, RPL10A, RPL11, RPL12, RPL13, RPL13A, RPL14, RPL15, RPL17P39, RPL18, RPL19, RPL21, RPL22, RPL23A, RPL24, RPL26L1, RPL27, RPL28, RPL3, RPL31, RPL35, RPL3L, RPL4, RPL5,
RPL7, RPL7A, RPL8, RPL9, RPLP0, RPLP1, RPLP2, RPS13, RPS14, RPS17, RPS2, RPS23, RPS27A, RPS3, RPS3A, RPS4Y1, RPS6, RPS7, RPS8, RRP1, RUVBL2, S100A7, S100A9, SAFB, SETDB1,
SF3B1, SF3B3, SF3B4, SFPQ, SMARCA4, SMARCC2, SNRNP200, SNRPA1, SQSTM1, SRP14, TARDBP, TBL3, TKT, TOP1, TOP2A, TOP2B, TP53BP1, TPD52L2, TPR, TUBA1B, TUBA3E, TUBB, TUBB4B, U2AF1, UTP18,
VIM, WDR5, XPO4, XRCC6, YBX1, YBX3, YWHAG, ZC3H11A, ZFR
